# dystonia

Organism: Rattus norvegicus
Source: Alliance of Genome Resources disease annotations
Evidence codes: IAGP association of genotype and phenotype; IEA electronic annotation; IEP expression pattern; IMP mutant phenotype

A movement disease that is characterized by involuntary muscle contractions causing repetitive or twisting movements.

Associated genes (18):
- Gch1 (GTP cyclohydrolase 1): implicated via orthology, IEA based on FOL2 (Sce), GCH1 (Hsa)
- Tor1a (torsin family 1, member A): implicated via orthology, IEA based on Torsin (Dme)
- Actb (actin, beta): implicated via orthology, IEA based on ACTB (Hsa)
- Timm8a1 (translocase of inner mitochondrial membrane 8A1): implicated via orthology, IEA based on TIMM8A (Hsa)
- Tor1b (torsin family 1, member B): implicated via orthology, IEA based on Torsin (Dme)
- Atp5f1b (ATP synthase F1 subunit beta): implicated via orthology, IEA based on ATP5F1B (Hsa)
- Spr (sepiapterin reductase): implicated via orthology, IEA based on SPR (Hsa)
- Lipt2 (lipoyl(octanoyl) transferase 2): implicated via orthology, IEA based on LIP2 (Sce)
- Bche (butyrylcholinesterase): marker via orthology, IEA based on BCHE (Hsa)
- Gnal (G protein subunit alpha L): implicated, IMP PMID:31678405; IMP (Gnal<em1Hpng>) PMID:31678405
- Atcay (ATCAY kinesin light chain interacting caytaxin): implicated, IAGP PMID:16246457
- Ube3c (ubiquitin protein ligase E3C): implicated via orthology, IEA based on UBE3C (Hsa)
- Scp2 (sterol carrier protein 2): implicated via orthology, IEA based on SCP2 (Hsa)
- Penk (proenkephalin): marker, IEP PMID:22595488
- Tor2a (torsin family 2, member A): implicated via orthology, IEA based on Torsin (Dme)
- Tor3a (torsin family 3, member A): implicated via orthology, IEA based on Torsin (Dme)
- Atp2b4 (ATPase plasma membrane Ca2+ transporting 4): marker, IEP PMID:17092653
- Spr-ps1 (sepiapterin reductase, pseudogene 1): implicated via orthology, IEA based on SPR (Hsa)

Further genes annotated to more specific terms (54):
Ano3, Aopep, Atp1a3, Atp5mc1, Atp5mc1l2, Atp5mc2, Atp5mc2l1, Atp5mc2l2, Atp5mc3, Cacna1a, Col6a3, Drd5, Eif2ak2, Fbxo7, Fitm1, Fitm2, Hpca, Kcnma1, Kcnn2, Kcnu1, Kctd17, Kctd2, Kctd5, Kmt2b, Mecr,
mt-Atp6, Nup54, Pla2g6, Pnkd, Prkra, Prrt2, RT1-B, RT1-Bb, Sgce, Shq1, Slc18a2, Slc2a1, Slc30a10, Slc39a14, Slc6a2, Slc6a3, Taf1, Tbc1d24, Th, Thap1, Timm13, Timm8a1-ps1, Timm8a2, Timm8b, Tmem151a,
Tspoap1, Tubb4a, Vps11, Vps16

Identifier: DOID:543
Synonyms: adult-onset dystonia; adult onset dystonias; adult onset idiopathic focal dystonias; adult onset idiopathic torsion dystonias; autosomal dominant familial dystonia; Autosomal Recessive Familial Dystonia
Parent terms: is a movement disease; is a Dyskinesias
Child terms with annotated genes: deafness-dystonia-optic neuronopathy syndrome (5); generalized dystonia (8); focal dystonia (7); multifocal dystonia (2); segmental dystonia (1); autosomal recessive Segawa syndrome (1); Parkinson's disease 14 (1); dystonia 28, childhood-onset (1); dystonia 30 (1); dystonia 31 (1); dystonia 32 (1); dystonia 33 (1); episodic kinesigenic dyskinesia 3 (1); dystonia 35, childhood-onset (1); dystonia 37, early-onset with striatal lesions (1); dystonia 22, juvenile-onset (1); dystonia 22, adult-onset (1); paroxysmal nonkinesigenic dyskinesia 3 (2); early-onset dystonia and/or spastic paraplegia (6); dopamine transporter deficiency syndrome (3); hypermanganesemia with dystonia (2); Siddiqi syndrome (2); childhood-onset dystonia with optic atrophy and basal ganglia abnormalities (1); myoclonic dystonia (5); DOPA-responsive dystonia (1); dystonia 9 (1); glucose transporter type 1 deficiency syndrome 2 (1); paroxysmal nonkinesigenic dyskinesia 1 (1); dystonia 12 (2); sepiapterin reductase deficiency (2); Rolandic epilepsy-paroxysmal exercise-induced dystonia-writer's cramp syndrome (1); Leber hereditary optic neuropathy and dystonia (1); Episodic Kinesigenic Dyskinesia (1)
